# OR1L8

Organism: Homo sapiens
Source: miEAA, miRTarBase mature

microRNAs (7):
hsa-miR-18a-3p hsa-miR-3679-3p hsa-miR-6752-3p hsa-miR-6801-3p hsa-miR-6810-3p hsa-miR-6886-3p hsa-miR-938
